TG(22:1(13Z)/22:4(7Z,10Z,13Z,16Z)/22:5(7Z,10Z,13Z,16Z,19Z))
Homo sapiens, Harmonizome dataset HMDB Metabolites of Enzymes

Link: http://www.hmdb.ca/metabolites/HMDB51779
Set type: metabolite
Association: protein-metabolite associations by manual literature curation
Measurement: association by literature curation

Genes (34):
- LPL (lipoprotein lipase)
- LIPF (lipase F, gastric type)
- PNPLA4 (patatin like domain 4, phospholipase and triacylglycerol lipase)
- PLB1 (phospholipase B1)
- APOE (apolipoprotein E)
- APOC3 (apolipoprotein C3)
- PNLIPRP1 (pancreatic lipase related protein 1)
- APOA5 (apolipoprotein A5)
- DGAT1 (diacylglycerol O-acyltransferase 1)
- DGAT2 (diacylglycerol O-acyltransferase 2)
- CEL (carboxyl ester lipase)
- MOGAT2 (monoacylglycerol O-acyltransferase 2)
- LIPG (lipase G, endothelial type)
- CES1 (carboxylesterase 1)
- CPT1A (carnitine palmitoyltransferase 1A)
- MTTP (microsomal triglyceride transfer protein)
- MGLL (monoglyceride lipase)
- SLC27A1 (solute carrier family 27 member 1)
- P4HB (prolyl 4-hydroxylase subunit beta)
- CD36 (CD36 molecule (CD36 blood group))
- PNLIPRP2 (pancreatic lipase related protein 2 (gene/pseudogene))
- LIPA (lipase A, lysosomal acid type)
- MOGAT3 (monoacylglycerol O-acyltransferase 3)
- MOGAT1 (monoacylglycerol O-acyltransferase 1)
- CETP (cholesteryl ester transfer protein)
- APOB (apolipoprotein B)
- PNLIP (pancreatic lipase)
- APOA1 (apolipoprotein A1)
- CPT1B (carnitine palmitoyltransferase 1B)
- LIPC (lipase C, hepatic type)
- PNPLA3 (patatin like domain 3, 1-acylglycerol-3-phosphate O-acyltransferase)
- LIPE (lipase E, hormone sensitive type)
- APOA4 (apolipoprotein A4)
- CPT2 (carnitine palmitoyltransferase 2)
